water channel activity (GO:0015250)
Homo sapiens, miEAA, GO Annotations indirect mature

microRNAs (151):
hsa-let-7a-5p, hsa-let-7b-5p, hsa-let-7c-5p, hsa-let-7d-5p, hsa-let-7e-5p, hsa-let-7f-5p, hsa-let-7g-5p, hsa-let-7i-5p, hsa-miR-1236-3p, hsa-miR-1249-5p, hsa-miR-1273h-5p, hsa-miR-1277-5p, hsa-miR-149-3p, hsa-miR-1827, hsa-miR-185-5p, hsa-miR-188-5p, hsa-miR-194-5p, hsa-miR-219b-3p, hsa-miR-29b-3p, hsa-miR-302f, hsa-miR-30b-3p, hsa-miR-30c-1-3p, hsa-miR-30c-2-3p, hsa-miR-3125, hsa-miR-3126-5p,
hsa-miR-3140-3p, hsa-miR-3159, hsa-miR-3163, hsa-miR-3178, hsa-miR-320a-3p, hsa-miR-335-5p, hsa-miR-363-3p, hsa-miR-3664-3p, hsa-miR-3689a-3p, hsa-miR-3689b-3p, hsa-miR-3689c, hsa-miR-370-3p, hsa-miR-375-3p, hsa-miR-377-5p, hsa-miR-3913-3p, hsa-miR-3916, hsa-miR-3927-3p, hsa-miR-3929, hsa-miR-4252, hsa-miR-4433a-3p, hsa-miR-4451, hsa-miR-4458, hsa-miR-4478, hsa-miR-4479, hsa-miR-4500,
hsa-miR-4537, hsa-miR-455-3p, hsa-miR-4641, hsa-miR-4643, hsa-miR-4649-3p, hsa-miR-4695-5p, hsa-miR-4722-5p, hsa-miR-4728-5p, hsa-miR-4734, hsa-miR-4753-3p, hsa-miR-4768-3p, hsa-miR-4779, hsa-miR-4780, hsa-miR-4789-3p, hsa-miR-4793-3p, hsa-miR-485-5p, hsa-miR-489-3p, hsa-miR-508-5p, hsa-miR-510-5p, hsa-miR-512-5p, hsa-miR-514a-3p, hsa-miR-514b-3p, hsa-miR-548a-5p, hsa-miR-548ab, hsa-miR-548ad-5p,
hsa-miR-548ae-5p, hsa-miR-548ak, hsa-miR-548am-5p, hsa-miR-548ap-5p, hsa-miR-548aq-5p, hsa-miR-548ar-5p, hsa-miR-548as-5p, hsa-miR-548au-5p, hsa-miR-548ay-5p, hsa-miR-548az-5p, hsa-miR-548b-5p, hsa-miR-548bb-5p, hsa-miR-548c-5p, hsa-miR-548d-5p, hsa-miR-548h-5p, hsa-miR-548i, hsa-miR-548j-5p, hsa-miR-548n, hsa-miR-548o-5p, hsa-miR-548t-5p, hsa-miR-548w, hsa-miR-548y, hsa-miR-555, hsa-miR-559, hsa-miR-5690,
hsa-miR-5694, hsa-miR-6086, hsa-miR-615-3p, hsa-miR-623, hsa-miR-6499-3p, hsa-miR-6512-3p, hsa-miR-6515-3p, hsa-miR-6516-5p, hsa-miR-653-5p, hsa-miR-661, hsa-miR-665, hsa-miR-6720-5p, hsa-miR-6731-5p, hsa-miR-6742-3p, hsa-miR-6746-5p, hsa-miR-6779-5p, hsa-miR-6780a-5p, hsa-miR-6780b-3p, hsa-miR-6785-5p, hsa-miR-6788-5p, hsa-miR-6797-5p, hsa-miR-6799-5p, hsa-miR-6808-5p, hsa-miR-6809-3p, hsa-miR-6831-5p,
hsa-miR-6840-3p, hsa-miR-6849-3p, hsa-miR-6859-5p, hsa-miR-6861-5p, hsa-miR-6866-3p, hsa-miR-6869-5p, hsa-miR-6875-5p, hsa-miR-6882-3p, hsa-miR-6883-5p, hsa-miR-6884-5p, hsa-miR-6893-3p, hsa-miR-6893-5p, hsa-miR-7106-5p, hsa-miR-7160-5p, hsa-miR-766-3p, hsa-miR-7703, hsa-miR-7977, hsa-miR-8085, hsa-miR-8485, hsa-miR-874-3p, hsa-miR-877-5p, hsa-miR-887-5p, hsa-miR-889-3p, hsa-miR-890, hsa-miR-940,
hsa-miR-98-5p
